Organism: Saccharomyces cerevisiae S288C
Source: Gene Ontology annotations
Aspect: biological process
Evidence codes: IBA biological aspect of ancestor; IDA direct assay; IEA electronic annotation; IMP mutant phenotype; RCA reviewed computational analysis

Genes annotated directly (5):
- HOM2 (aspartate-semialdehyde dehydrogenase): involved in, IMP PMID:4380684; IEA
- HOM3 (aspartate kinase): involved in, IEA
- HOM6 (homoserine dehydrogenase): involved in, IDA PMID:11341914; IMP PMID:4380684; IEA
- THR1 (homoserine kinase): involved in, IMP PMID:17247984; IMP PMID:20305003; IEA; RCA
- THR4 (threonine synthase THR4): involved in, IMP PMID:8082795; IBA; IEA; RCA

GO term: L-threonine biosynthetic process
The chemical reactions and pathways resulting in the formation of L-threonine (2-amino-3-hydroxybutyric acid), a polar, uncharged, essential amino acid found in peptide linkage in proteins.
Identifier: GO:0009088
Synonyms: threonine anabolism; threonine biosynthesis; threonine formation; threonine synthesis
Parent terms: is a L-threonine metabolic process; is a aspartate family amino acid biosynthetic process
